Organism: Danio rerio
Source: Alliance of Genome Resources disease annotations
Evidence codes: IEA electronic annotation

Associated genes (2):
- itpr1a (inositol 1,4,5-trisphosphate receptor, type 1a): implicated via orthology, IEA based on ITPR1 (Hsa)
- itpr1b (inositol 1,4,5-trisphosphate receptor, type 1b): implicated via orthology, IEA based on ITPR1 (Hsa)

Disease: Gillespie syndrome
A syndrome characterized by iris hypoplasia, congenital hypotonia, cerebellar hypoplasia, variably cognitive impairment, and ataxia that has material basis in heterozygous, homozygous, or compound heterozygous mutation in the ITPR1 gene on chromosome 3p26.1.
Identifier: DOID:0111578
Synonyms: aniridia, cerebellar ataxia, and mental deficiency; aniridia, cerebellar ataxia, and mental retardation; aniridia-cerebellar ataxia-intellectual disability syndrome; aniridia, cerebellar ataxia, mental deficiency; GLSP; partial aniridia-cerebellar ataxia-mental retardation
Parent terms: is a autosomal genetic disease; is a cerebellar ataxia; is a intellectual disability; is a aniridia; is a syndrome
